Set: ZNF71
Species: Homo sapiens
Database: Enrichr library BioPlex 2017
Set type: proteins that physically interact with the named protein or belong to its complex
Resource: http://bioplex.hms.harvard.edu/

Genes (33):
- CENPI (centromere protein I)
- CENPN (centromere protein N)
- DDX27 (DEAD-box helicase 27)
- MAP3K20 (mitogen-activated protein kinase kinase kinase 20)
- ZFP62 (ZFP62 zinc finger protein)
- RPL18A (ribosomal protein L18a)
- H1-6 (H1.6 linker histone, cluster member)
- FBXO11 (F-box protein 11)
- ZFP2 (ZFP2 zinc finger protein)
- ZNF445 (zinc finger protein 445)
- WDR36 (WD repeat domain 36)
- ZNF70 (zinc finger protein 70)
- RPL26L1 (ribosomal protein L26 like 1)
- RPL36AL (ribosomal protein L36a like)
- NVL (nuclear VCP like)
- ZNF184 (zinc finger protein 184)
- PUM3 (pumilio RNA binding family member 3)
- RRP8 (ribosomal RNA processing 8)
- FTSJ3 (FtsJ RNA 2'-O-methyltransferase 3)
- POP1 (POP1 ribonuclease P/MRP subunit)
- ZNF75A (zinc finger protein 75A)
- DDX31 (DEAD-box helicase 31)
- ZBTB24 (zinc finger and BTB domain containing 24)
- ZNF354A (zinc finger protein 354A)
- H1-1 (H1.1 linker histone, cluster member)
- ZNF22 (zinc finger protein 22)
- DHX30 (DExH-box helicase 30)
- DKC1 (dyskerin pseudouridine synthase 1)
- PWP2 (PWP2 small subunit processome component)
- RPL17 (ribosomal protein L17)
- CENPU (centromere protein U)
- RPS27A (ribosomal protein S27a)
- ZNF7 (zinc finger protein 7)
